Organism: Homo sapiens
Source: Gene Ontology annotations
Aspect: biological process
Further genes annotated only to more specific terms: 2164
Evidence codes: IEA electronic annotation; NAS non-traceable author statement

Genes annotated directly (7):
- BRPF3 (bromodomain and PHD finger containing 3): involved in, NAS PMID:16387653
- BRPF1 (bromodomain and PHD finger containing 1): involved in, NAS PMID:16387653
- ING5 (inhibitor of growth family member 5): involved in, NAS PMID:16387653
- MEAF6 (MYST/Esa1 associated factor 6): involved in, NAS PMID:16387653
- BRD1 (bromodomain containing 1): involved in, NAS PMID:16387653
- KAT6A (lysine acetyltransferase 6A): involved in, NAS PMID:16387653
- KAT6B (lysine acetyltransferase 6B): involved in, NAS PMID:16387653

Genes annotated directly: involved in, IEA (24):
- ADGRV1 (adhesion G protein-coupled receptor V1)
- CCN2 (cellular communication network factor 2)
- CCN3 (cellular communication network factor 3)
- CCN6 (cellular communication network factor 6)
- CSF2 (colony stimulating factor 2)
- FGF3 (fibroblast growth factor 3)
- GATA2 (GATA binding protein 2)
- GATA3 (GATA binding protein 3)
- GRN (granulin precursor)
- HIF1AN (hypoxia inducible factor 1 subunit alpha inhibitor)
- ITGB1 (integrin subunit beta 1)
- ITGB3 (integrin subunit beta 3)
- KIT (KIT proto-oncogene, receptor tyrosine kinase)
- LMO4 (LIM domain only 4)
- NF1 (neurofibromin 1)
- NOTCH1 (notch receptor 1)
- NOTCH2 (notch receptor 2)
- NOTCH3 (notch receptor 3)
- NOTCH4 (notch receptor 4)
- SHH (sonic hedgehog signaling molecule)
- SIRT1 (sirtuin 1)
- TNF (tumor necrosis factor)
- TNFRSF1A (TNF receptor superfamily member 1A)
- VPS35 (VPS35 retromer complex component)

Complexes and other annotated entities (6):
- MORF1 histone acetyltransferase complex: involved in, NAS PMID:16387653
- MORF2 histone acetyltransferase complex: involved in, NAS PMID:16387653
- MORF3 histone acetyltransferase complex: involved in, NAS PMID:16387653
- MOZ1 histone acetyltransferase complex: involved in, NAS PMID:16387653
- MOZ2 histone acetyltransferase complex: involved in, NAS PMID:16387653
- MOZ3 histone acetyltransferase complex: involved in, NAS PMID:16387653

GO term: regulation of developmental process
Any process that modulates the frequency, rate or extent of development, the biological process whose specific outcome is the progression of a multicellular organism over time from an initial condition (e.g. a zygote, or a young adult) to a later condition (e.g. a multicellular animal or an aged adult).
Identifier: GO:0050793
Parent terms: is a regulation of biological process
Regulates: regulates developmental process
Child terms with annotated genes: regulation of cell fate commitment (40); regulation of anatomical structure morphogenesis (767); regulation of development, heterochronic (1); regulation of cell differentiation (1417); regulation of epidermis development (58); regulation of muscle organ development (31); regulation of developmental growth (227); regulation of hair follicle maturation (7); regulation of dendrite development (88); negative regulation of developmental process (861); positive regulation of developmental process (1197); regulation of dendritic spine development (50); regulation of neural retina development (3); regulation of dermatome development (4); regulation of sclerotome development (1); regulation of neuron projection regeneration (22); regulation of synapse maturation (26); regulation of kidney development (31); regulation of bone trabecula formation (1); regulation of cardiac chamber formation (1); regulation of muscle tissue development (28); regulation of adipose tissue development (27); regulation of cardiac ventricle development (1); regulation of lung alveolus development (1); regulation of apoptotic process involved in development (6); regulation of vascular associated smooth muscle cell dedifferentiation (6); regulation of mesoderm formation (1); regulation of cell fate determination (1); regulation of gonad development (11); regulation of multicellular organismal development (1306); regulation of stem cell population maintenance (70); regulation of blood microparticle formation (2); regulation of ovarian follicle development (5); regulation of mesoderm development (5); regulation of anterior head development (2)
